Organism: Saccharomyces cerevisiae S288C
Source: Gene Ontology annotations
Aspect: cellular component
Evidence codes: IBA biological aspect of ancestor; IDA direct assay; IEA electronic annotation; IMP mutant phenotype; IPI physical interaction

Genes annotated directly (3):
- ARC1 (Arc1p): part of, IPI PMID:23161686; IMP PMID:9659920; IBA
- GUS1 (glutamate--tRNA ligase GUS1): part of, IDA PMID:11069915; IPI PMID:23161686; IBA; IEA
- MES1 (methionine--tRNA ligase MES1): part of, IDA PMID:11069915; IPI PMID:23161686; IEA

GO term: methionyl glutamyl tRNA synthetase complex
A complex consisting of methionyl- and glutamyl-tRNA synthetases. The tRNA synthetases present in the complex bind to their cognate tRNAs more efficiently than they do as monomers.
Identifier: GO:0017102
Parent terms: is a protein-containing complex; part of cytoplasm
